th17
Homo sapiens, Harmonizome dataset GeneRIF Biological Term Annotations

Set type: biological term
Association: gene-biological term associations from literature-supported statements describing functions of genes
Measurement: association by literature curation

Genes (153):
ABCB1, ADAD1, AHR, AKT1, ARID5A, ARRB1, BLTP1, C3, CAMK4, CARD9, CCL2, CCL20, CCN1, CCN2, CCR6, CD1C, CD209, CD274, CD28, CD300A, CD300C, CD40, CD5, CD69, CLEC6A,
CLEC7A, COL1A1, CREM, CSF2, CXCL11, CXCL13, CXCL8, CXCR3, DEFB4A, ENTPD1, FAS, FASLG, FOXP3, GATA3, GPI, H3-4, HAVCR2, HIF1A, HLA-DRA, HLA-DRB1, HMGB1, ICAM1, ICOS, IFNA1, IFNB1,
IFNG, IFNGR2, IFNL1, IL10, IL12A, IL12B, IL12RB2, IL13RA1, IL15, IL17A, IL17F, IL17RA, IL17RC, IL1B, IL1R1, IL2, IL21, IL22, IL22RA1, IL23A, IL23R, IL27, IL32, IL37, IL4,
IL4I1, IL4R, IL6, IL9, IRAK1, IRF4, ITGA2, ITGA4, ITGAL, ITGB1, ITGB2, JAK2, JARID2, JUN, KLRB1, LEP, LGALS1, LGALS9, LTA, MALT1, MAP3K7, MAPK1, MAPK14, MAPK3, MAPK8,
MCAM, MIF, MIR133B, MIR155, MIR199A1, MIR199A2, MIR206, MIR27A, MIR326, MMP1, MS4A1, MTOR, NFKB1, NOD2, NOS2, NOTCH1, NR1H3, NT5E, PIAS4, PPARG, PROCR, PTGER2, PTGIR, RAI1, REL,
RORC, S1PR1, SELPLG, SEMA4A, SLC2A1, SOCS3, SPARC, SPP1, SPRY4, STAT1, STAT3, TAB1, TAC1, TAC4, TBX21, TGFB1, THBD, THY1, TLR3, TLR4, TNC, TNF, TNFSF15, TP53, TRIM32,
TSLP, USP17L9P, VCAM1
